Transcription factor: POU2F3 (POU class 2 homeobox 3)
Species: Homo sapiens
Database: ChEA3 tissue library, pancreas
Content: genes co-expressed with the factor in samples of this tissue

Co-expressed genes (300):
SFI1, EMP2, IBA57, RP1-296G17.3, MTATP6P2, CSF2RA, AFMID, GPR35, MS4A2, PGBD4, PPIAL4G, AICDA, TRIM72, CNR2, PCDHB1, PCNX2, DCLRE1C, CNDP1, MS4A10, TMEM239, KB-1980E6.2, SULT1A1, RBM17P4, MIR9-1HG, GDPGP1,
GAN, SRGAP2B, CTD-3006G17.2, KIAA1210, RP11-21G15.1, RP11-631M6.3, ALG14, SYCP3, VRK3, CD47, RP5-994D16.11, INTS6, OR7E21P, NIFKP4, GON4L, RPS2P45, PITX1, RP1-34L19.1, USF1, FAM110D, SCRG1, MYO3B, RP11-451G4.2, MYADML, RHD,
TBR1, MARK2P8, CDKL1, PPARA, CD3G, RP11-362F19.2, SLC35G3, MAPKBP1, ZNF284, AC008686.1, RP11-531F16.3, RP11-703I16.3, RP11-93O17.2, RP11-354K4.1, ABC7-42418200C9.1, RP11-66N5.2, OR7E148P, RPL7AP69, KLLN, AC091493.1, RP11-1217F2.22, EMX2, RPL6P21, SCUBE1, LYPD4,
GCM1, SDC3, LRRC37A, ZNF66, UBTFL11, MTRNR2L4, CTAGE12P, ZNF688, RP11-473P24.2, MTND4P13, RPL21P135, BRD7P1, CIBAR1P1, RPL22P18, SHCBP1L, MTND1P14, AC083899.1, GPATCH2, PPM1N, RPL23AP19, SEC63P2, RP11-104C4.6, CELF5, ZNF72BP, SLC25A48,
RP11-159K7.1, MTHFD2P1, RPGRIP1, OR8B5P, GPR85, RP11-494M8.1, ZNF736P11Y, RP11-382J24.2, RP11-43P5.1, OR2H2, FARSBP1, AC090453.1, DNAJB5P1, PRAMEF17, RP5-928E24.4, CTD-2062F14.2, UBE2NL, HMGB3P5, TMEM105, RPS3AP46, RPS5P7, HMGN1P14, LGI1, RP11-350G24.2, ERHP1,
MTATP8P2, HTATSF1P1, RP11-503N18.5, KRTAP5-4, IMPDH1P6, RP11-638L3.4, VN1R8P, WBP2NL, RP11-420K14.1, RP3-455H14.1, GBP1P1, CTD-3233P19.8, LMO3, CYCSP35, NDUFB4P2, LARP1BP1, UBTFL9, RP11-480O10.2, MTND5P21, RP11-266E8.2, OR7E55P, UBE2HP1, PSMC1P3, AC004386.4, MYOG,
RP11-113I24.1, AK6P2, PPP1R12BP1, RP5-964H19.2, CTD-2299E8.1, CFAP251, ZNF92P2, RPL7P36, AC025263.3, CDY7P, CMB9-14B22.1, RP11-307L3.2, RP11-358L22.2, FGF8, TPT1P12, RP13-383K5.4, RP6-159A1.2, RP11-329N22.2, RP11-534I8.1, DASS-23B5.1, RP11-628J14.1, GNAQP1, SHLD2P2, CRB1, GPLD1,
MTND2P40, FUCA1P1, KXD1, TNIP3, OTUD4P1, NPM1P14, TDRD12, EIF2S2P5, RP11-532L16.1, ZSWIM1, OR7E35P, RP3-341D10.1, PDGFA, MSX1, OR1AB1P, TSPY5P, ZBTB25, RP11-364M6.1, AC073264.10, SDAD1P2, RP11-347H15.2, RP11-548N1.1, EFR3B, RHOXF2B, AC017078.1,
RP11-163G10.2, CCNDBP1, IFNL3P1, HSP90AB7P, RP4-673D20.6, TPT1P11, H2BC26, VEZF1P1, RP11-472B18.1, TUBB4BP7, RP11-309P22.1, TMPRSS11B, SDHCP4, KLHL30, AC004938.5, CDC42SE1, CTD-2538A21.1, SALL3, AC010733.5, RP11-15G8.1, RPS6P21, AC073055.2, FGF18, WIF1, RP11-883G10.1,
TTLL5, NPM1P11, RP4-775C13.1, HNRNPA1P47, MKRN9P, PPP1R2B, PPIL6, RNASEH2B, DDX6P2, FANCD2, RP11-383G6.4, ADRB1, RP4-791C19.1, CT55, RPS20P35, GRM3, AC010886.2, RP11-342F17.2, ZNF723, RP1-292B18.1, RPS3AP5, KAZN, RP11-608O8.2, ZNF733P, BTBD7P1,
EYA1, CCNL2P1, ZNF99, FAM76A, BCDIN3D, AKAP17BP, TEDDM1, RP11-129B9.1, ZNF414, RP11-792A8.3, SLC13A1, DLX6, HNRNPA1P28, YWHAQP7, GTF2IRD2P1, RP11-474L11.5, TPM4P1, RP11-188C12.2, PAX1, RP11-114M5.1, LILRA5, STAR, NAP1L1P2, IGF1, SPMIP2,
ZNF849P, NT5C3AP1, GSTA9P, RP11-112N23.1, HAUS5, RAD51AP1P1, OPRK1, TFAP4, GSDMA, ZNF519P3, ENO4, TERB1, MARVELD3, SERBP1P1, GLDN, ZNF333, MARVELD2, ANKUB1, TTC39C, RP11-466F5.9, HNRNPA1P23, MKRN5P, SLC60A2P1, TUBBP2, ST13P3
